Compounds and their targets, Probes & Drugs
Organism: Homo sapiens

PD004836: DHODH (biochemical pActivity 7.36)
PD004837: DHODH (biochemical pActivity 7.48)
LAFLUNIMUS: DHODH (biochemical pActivity 7.56)
PD004680: DHODH (biochemical pActivity 7.72); DHOD (biochemical pActivity 4.58)
hDHODH-IN-4: DHODH (biochemical pActivity 7.8)
DHODH-IN-9: DHODH (biochemical pActivity 7.9)
BREQUINAR SODIUM: DHODH (biochemical pActivity 7.92; cellular pActivity 7.26)
PD128127: DHODH (biochemical pActivity 8.01)
Brequinar Analog: DHODH (biochemical pActivity 8.15)
PD004835: DHODH (biochemical pActivity 8.7)
KIO-100: DHODH (biochemical pActivity 8.82)
MEDS433: DHODH (biochemical pActivity 8.92); REP (biochemical pActivity 7.66)
DHODH-IN-16: DHODH (biochemical pActivity 9.4); OPRK1 (biochemical pActivity 4.85)
DSM705: DHODH (inhibitor; biochemical pActivity 4.0); PFF0160C (biochemical pActivity 7.92)
BRD9185: DHODH (inhibitor; biochemical pActivity 4.3)
Farudodstat: DHODH (inhibitor; biochemical pActivity 7.46; drug target)
orludodstat: DHODH (inhibitor; biochemical pActivity 8.92)
emvododstat: DHODH (inhibitor; drug target)
NORSPERMIDINE: DHPS (biochemical pActivity 4.39)
N,N''-Octandiyl-di-guanidin 2HCl: DHPS (biochemical pActivity 4.79)
N1,N7-Bisguanyl-1,7-diaminoheptane: DHPS (biochemical pActivity 5.47)
DHPS-IN-1: DHPS (biochemical pActivity 7.85)
PD006745: DHPS (inhibitor)
PD180055: DHRS9 (biochemical pActivity 4.75); PTGS2 (biochemical pActivity 5.21); PTGS1 (biochemical pActivity 4.7)
PD220847: DHS (biochemical pActivity 4.3)
N-guanyl-1,7-diaminoheptane: DHS (biochemical pActivity 7.0); DHPS (biochemical pActivity 6.3)
KY386: DHX33 (biochemical pActivity 7.72); DHX15 (biochemical pActivity 5.2)
DHX9-IN-3: DHX9 (biochemical pActivity 8.17)
DHX9-IN-5: DHX9 (biochemical pActivity 8.37)
DHX9-IN-9: DHX9 (biochemical pActivity 8.4)
DHX9-IN-6: DHX9 (biochemical pActivity 8.43)
DHX9-IN-4: DHX9 (biochemical pActivity 8.52)
ATX968: DHX9 (inhibitor; biochemical pActivity 8.1; cellular pActivity 7.01)
TMPYP4: DING (biochemical pActivity 5.94); BRIP1 (biochemical pActivity 5.54); TERT (cellular pActivity 6.15)
iopodic acid: DIO3 (antagonist)
WAY-262611: DKK1 (cellular pActivity 6.2)
WAY-320342: DLAT (biochemical pActivity 5.84); TDP2 (biochemical pActivity 6.06); LPDC (biochemical pActivity 6.02)
BVT-948: DLAT (biochemical pActivity 5.93); LPDC (biochemical pActivity 6.07)
TANNIC ACID: DLAT (biochemical pActivity 6.35)
KSG-LDTKNYKQTSV: DLG4 (biochemical pActivity 4.47)
